Organism: Homo sapiens
Source: Probes & Drugs

Targets (5):
- BLM (BLM RecQ like helicase): biochemical pActivity 8.35
- LMNA (lamin A/C): biochemical pActivity 5.0
- MAPT (microtubule associated protein tau): biochemical pActivity 4.5
- MURA: biochemical pActivity 5.06
- PMP22 (peripheral myelin protein 22): biochemical pActivity 4.92

Compound: FOSFOMYCIN
